# 2',3'-cyclic GMP-AMP synthase activity

Organism: Drosophila melanogaster
Source: Gene Ontology annotations
Aspect: molecular function
Evidence codes: IDA direct assay; IEA electronic annotation

Catalysis of the reaction: ATP + GTP = 2 diphosphate + cyclic G-P(2'-5')A-P(3'-5') (cyclic 2',3' GAMP).

Genes annotated directly (2):
- cGlr1 (cGAS-like receptor 1): enables, IDA (part of cGAS/STING signaling pathway) PMID:37659413
- cGlr2 (cGAS-like receptor 2): enables, IDA PMID:34261128; IDA (part of cGAS/STING signaling pathway) PMID:37659413; IEA

Shown not to apply (1):
- CG7194 (uncharacterized protein): enables, IDA PMID:34261128

Identifier: GO:0061501
Synonyms: 2',3' cyclic GMP-AMP synthase activity; 2',3' cyclic-GMP-AMP synthase activity; cyclic 2',3' GAMP synthase activity
Parent terms: is a cyclic GMP-AMP synthase activity
